Organism: Sus scrofa
Source: Gene Ontology annotations
Aspect: biological process
Evidence codes: IEA electronic annotation

Genes annotated directly (1):
- INS (insulin): involved in, IEA

Further genes annotated to more specific terms (1):
SELENOS

GO term: negative regulation of acute inflammatory response
Any process that stops, prevents, or reduces the frequency, rate, or extent of an acute inflammatory response.
Identifier: GO:0002674
Synonyms: down regulation of acute inflammatory response; down-regulation of acute inflammatory response; downregulation of acute inflammatory response
Parent terms: is a regulation of acute inflammatory response; is a negative regulation of inflammatory response
Regulates: negatively regulates acute inflammatory response
Child terms with annotated genes: negative regulation of acute inflammatory response to antigenic stimulus (1)
